# hsa-miR-151b

Organism: Homo sapiens
Source: ENCORI (starBase), predicted sites supported by Argonaute CLIP-seq

Targets (106):
PABPN1, PITPNB, GDI1, SOX12, DKK3, RIMS4, RCOR3, SERTAD2, CREB3L2, KIF11, FKBP1A, AKT2, CSK, VKORC1L1, KCTD2, BCL9L, XPR1, FHIP2A, FAM20B, G3BP1, CYB5B, RIC8A, MXD1, BCL2L2-PABPN1, GRIA4,
URGCP, AFF4, RNASEK, NAV2, LAPTM5, KDELR1, B4GALT3, DDX20, KMT2A, SLC35E2B, SLC66A2, FAF1, PACS1, HIRA, CASZ1, CRTC3, VANGL2, TGFBRAP1, N4BP1, MED16, FAM131A, PDLIM5, TEX261, SLC39A9, MEPCE,
NDEL1, DENND10, RARG, ZNF532, INSR, MOB1A, IST1, R3HDM4, SLC30A6, SFT2D3, AP3B1, PRLR, IQGAP3, ITSN1, RNASEK-C17orf49, PPP2R2A, ERGIC1, SNRPB, PPP1R3B, APH1A, CARHSP1, ULK1, TNNT2, ERAP1, PATZ1,
MAP3K4, PNN, ZBTB34, EPN1, C22orf39, ELL, OTUB1, CALCOCO1, HOXA3, TXNDC12, WIPI2, PPP4R3B, DCLRE1B, FANCA, AGAP3, AL445685.3, MPI, LYPD3, IQGAP1, TM4SF18, TEFM, DMWD, RABL6, MTX3, APOBEC3C,
MEST, SPINT2, AP1M2, CDC7, WDR12, LGALS3BP
